Atg1/ULK1 kinase complex
Mus musculus, Gene Ontology annotations

A protein complex consisting of Atg1 (or Atg1 homologs e.g. ULK1, ULK2 in mammals) and Atg13 along with other proteins that regulate its function (e.g. Atg17 in yeast or RB1CC1(FIP200) in mammals). This complex has serine/threonine protein kinase activity and is involved in autophagosome formation.

Identifier: GO:1990316
Synonyms: ATG1 kinase complex; ATG1-ATG13 complex; ATG1/ULK1 signaling complex; Atg1p signalling complex; autophagy-initiation complex; ULK complex
Parent terms: is a serine/threonine protein kinase complex; part of cytoplasm
Aspect: cellular component
Evidence codes: IBA biological aspect of ancestor; IDA direct assay; IEA electronic annotation; IPI physical interaction; ISO sequence orthology; ISS sequence or structural similarity

Genes annotated directly (8):
- Smcr8 (Smith-Magenis syndrome chromosome region, candidate 8 homolog (human)): colocalizes with, ISO | part of, IEA; ISO
- Tbc1d5 (TBC1 domain family, member 5): colocalizes with, IEA; ISO
- Atg101 (autophagy related 101): part of, IBA; IEA; ISO
- Atg13 (autophagy related 13): part of, IDA PMID:19211835; IPI with Ulk1 PMID:19258318; IPI with Rb1cc1 PMID:19258318; IEA; 2 more
- Rb1cc1 (RB1-inducible coiled-coil 1): is active in, ISO | part of, IDA PMID:19211835; IPI with Ulk1 PMID:19258318; IPI with Atg13 PMID:19258318; IBA; 2 more
- Ulk1 (unc-51 like kinase 1): part of, IDA PMID:19211835; IPI with Atg13 PMID:19258318; IPI with Rb1cc1 PMID:19258318; ISO
- C9orf72 (C9orf72, member of C9orf72-SMCR8 complex): colocalizes with, ISS; IEA; ISO
- Sesn2 (sestrin 2): part of, ISS; IEA; ISO
